Organism: Danio rerio
Source: Alliance of Genome Resources curated wild-type expression
Aspect: zebrafish anatomy

Genes expressed here (1):
- ppp1r1b (protein phosphatase 1, regulatory (inhibitor) subunit 1B): (Adult, immunohistochemistry) PMID:27540357

Structure: tangential nucleus
The tangential nucleus is located in rhombomere 5 and receives a dense utricular input.   Tangential nucleus neurons project contralaterally to extraocular motoneurons and to multiple sites within the reticulospinal complex; unlike other classes of vestibular neuron, they modulate their firing in response to static head displacements.
Identifier: ZFA:0000693
Parent terms: is a octaval nerve sensory nucleus
